BOHEMINE
Homo sapiens, Probes & Drugs

Targets (5):
- CCNB1 (cyclin B1): biochemical pActivity 5.96
- CCNB2 (cyclin B2): biochemical pActivity 5.96
- CCNB3 (cyclin B3): biochemical pActivity 5.96
- CDK1 (cyclin dependent kinase 1): biochemical pActivity 5.96
- CDK2 (cyclin dependent kinase 2): inhibitor; biochemical pActivity 6.22
